# autism spectrum disorder

Organism: Homo sapiens
Source: Harmonizome dataset GWASdb SNP-Disease Associations
Set type: disease
Association: gene-disease associations by manual GWAS curation
Measurement: genetic association by data aggregation from genome-wide association and other genetic association studies

A pervasive developmental disorder that is a spectrum of psychological conditions. The disease has_symptom widespread abnormalities of social interactions and communication, has_symptom severely restricted interests and has_symptom highly repetitive behavior. (Human Disease Ontology, DOID_0060041)

Genes (120):
- TRIM26 (tripartite motif containing 26)
- ITIH3 (inter-alpha-trypsin inhibitor heavy chain 3)
- MIR137HG (MIR137 host gene)
- RYR2 (ryanodine receptor 2)
- CNNM2 (cyclin and CBS domain divalent metal cation transport mediator 2)
- UPP2 (uridine phosphorylase 2)
- ANK3 (ankyrin 3)
- SYNE1 (spectrin repeat containing nuclear envelope protein 1)
- CACNA1C (calcium voltage-gated channel subunit alpha1 C)
- CNTNAP2 (contactin associated protein 2)
- POLR1H (RNA polymerase I subunit H)
- PDZK1 (PDZ domain containing 1)
- NT5C2 (5'-nucleotidase, cytosolic II)
- AS3MT (arsenite methyltransferase)
- TENM4 (teneurin transmembrane protein 4)
- MACROD2 (mono-ADP ribosylhydrolase 2)
- CACNB2 (calcium voltage-gated channel auxiliary subunit beta 2)
- CSMD1 (CUB and Sushi multiple domains 1)
- TMEM132B (transmembrane protein 132B)
- PCDH15 (protocadherin related 15)
- MYO1E (myosin IE)
- FLJ46010
- SLC22A15 (solute carrier family 22 member 15)
- YEATS2 (YEATS domain containing 2)
- ERBB4 (erb-b2 receptor tyrosine kinase 4)
- ZBTB16 (zinc finger and BTB domain containing 16)
- TCF4 (transcription factor 4)
- MUCL3 (mucin like 3)
- RASSF5 (Ras association domain family member 5)
- LIPG (lipase G, endothelial type)
- SYNE2 (spectrin repeat containing nuclear envelope protein 2)
- TAF1C (TATA-box binding protein associated factor, RNA polymerase I subunit C)
- RPH3AL (rabphilin 3A like (without C2 domains))
- LAMA1 (laminin subunit alpha 1)
- GALNT14 (polypeptide N-acetylgalactosaminyltransferase 14)
- PARD3B (par-3 family cell polarity regulator beta)
- SLC39A11 (solute carrier family 39 member 11)
- GUCY1A2 (guanylate cyclase 1 soluble subunit alpha 2)
- SLC23A2 (solute carrier family 23 member 2)
- RERE (arginine-glutamic acid dipeptide repeats)
- RAC1 (Rac family small GTPase 1)
- BRD2 (bromodomain containing 2)
- PALS2 (protein associated with LIN7 2, MAGUK p55 family member)
- ZNF827 (zinc finger protein 827)
- ERG (ETS transcription factor ERG)
- SORCS1 (sortilin related VPS10 domain containing receptor 1)
- CTNND2 (catenin delta 2)
- DNER (delta/notch like EGF repeat containing)
- CDKAL1 (CDKAL1 threonylcarbamoyladenosine tRNA methylthiotransferase)
- SLC22A3 (solute carrier family 22 member 3)
- PC (pyruvate carboxylase)
- DCLK2 (doublecortin like kinase 2)
- SPAG16 (sperm associated antigen 16)
- ANKS1B (ankyrin repeat and sterile alpha motif domain containing 1B)
- KIF21B (kinesin family member 21B)
- PPP2R2B (protein phosphatase 2 regulatory subunit Bbeta)
- PALB2 (partner and localizer of BRCA2)
- PPP2R5C (protein phosphatase 2 regulatory subunit B'gamma)
- RIC8B (RIC8 guanine nucleotide exchange factor B)
- SEMA3A (semaphorin 3A)
- MAD1L1 (mitotic arrest deficient 1 like 1)
- KMT2A (lysine methyltransferase 2A)
- GRIK1 (glutamate ionotropic receptor kainate type subunit 1)
- ZMIZ1 (zinc finger MIZ-type containing 1)
- SNORC (secondary ossification center associated regulator of chondrocyte maturation)
- MRM2 (mitochondrial rRNA methyltransferase 2)
- GLT8D1 (glycosyltransferase 8 domain containing 1)
- PIAS3 (protein inhibitor of activated STAT 3)
- NTRK3 (neurotrophic receptor tyrosine kinase 3)
- PRPF3 (pre-mRNA processing factor 3)
- CLEC17A (C-type lectin domain containing 17A)
- NEURL1 (neuralized E3 ubiquitin protein ligase 1)
- GRIN2A (glutamate ionotropic receptor NMDA type subunit 2A)
- ZNF804A (zinc finger protein 804A)
- HDAC4 (histone deacetylase 4)
- CBFA2T3 (CBFA2/RUNX1 partner transcriptional co-repressor 3)
- PRKCB (protein kinase C beta)
- BNC2 (basonuclin zinc finger protein 2)
- ACTN2 (actinin alpha 2)
- MIPOL1 (mirror-image polydactyly 1)
- SLC13A1 (solute carrier family 13 member 1)
- CNTN5 (contactin 5)
- LOC100506207 (uncharacterized LOC100506207)
- PRKCE (protein kinase C epsilon)
- PSD3 (pleckstrin and Sec7 domain containing 3)
- TTC33 (tetratricopeptide repeat domain 33)
- PRKAA1 (protein kinase AMP-activated catalytic subunit alpha 1)
- SMOC1 (SPARC related modular calcium binding 1)
- LDAH (lipid droplet associated hydrolase)
- SOX7 (SRY-box transcription factor 7)
- GLIS1 (GLIS family zinc finger 1)
- SORBS2 (sorbin and SH3 domain containing 2)
- NTM (neurotrimin)
- LIN28B (lin-28 RNA binding posttranscriptional regulator B)
- FHIT (fragile histidine triad diadenosine triphosphatase)
- RASGRP4 (RAS guanyl releasing protein 4)
- NEDD4L (NEDD4 like E3 ubiquitin protein ligase)
- SLTM (SAFB like transcription modulator)
- LINC02898 (long independently transcribed non-coding RNA 2898)
- ZNF695 (zinc finger protein 695)
- VAV3 (vav guanine nucleotide exchange factor 3)
- SKAP1 (src kinase associated phosphoprotein 1)
- FAM171A1 (family with sequence similarity 171 member A1)
- TTI1 (TELO2 interacting protein 1)
- KLHDC10 (kelch domain containing 10)
- TSHZ1 (teashirt zinc finger homeobox 1)
- GANC (glucosidase alpha, neutral C)
- THBS4 (thrombospondin 4)
- MYO5B (myosin VB)
- JPH4 (junctophilin 4)
- BCAS3 (BCAS3 microtubule associated cell migration factor)
- APOBEC4 (apolipoprotein B mRNA editing enzyme catalytic polypeptide like 4)
- RNF111 (ring finger protein 111)
- RIMS2 (regulating synaptic membrane exocytosis 2)
- GFRA1 (GDNF family receptor alpha 1)
- CEP78 (centrosomal protein 78)
- RGL1 (ral guanine nucleotide dissociation stimulator like 1)
- ADGB (androglobin)
- TGFB1 (transforming growth factor beta 1)
- ATMIN (ATM interactor)

Link: http://jjwanglab.org/gwasdb/gwasdb2/gwasdb2/go_trait/DOID:0060041
